Gene list: TG(18:3(6Z,9Z,12Z)/22:4(7Z,10Z,13Z,16Z)/20:3n6)
Species: Homo sapiens
Database: Harmonizome dataset HMDB Metabolites of Enzymes
Link: http://www.hmdb.ca/metabolites/HMDB53141
Set type: metabolite
Association: protein-metabolite associations by manual literature curation
Measurement: association by literature curation

Genes (34):
- PNLIP (pancreatic lipase)
- CPT2 (carnitine palmitoyltransferase 2)
- LIPG (lipase G, endothelial type)
- PNPLA3 (patatin like domain 3, 1-acylglycerol-3-phosphate O-acyltransferase)
- PNLIPRP2 (pancreatic lipase related protein 2 (gene/pseudogene))
- CPT1B (carnitine palmitoyltransferase 1B)
- CES1 (carboxylesterase 1)
- CETP (cholesteryl ester transfer protein)
- MGLL (monoglyceride lipase)
- SLC27A1 (solute carrier family 27 member 1)
- MTTP (microsomal triglyceride transfer protein)
- APOB (apolipoprotein B)
- PNPLA4 (patatin like domain 4, phospholipase and triacylglycerol lipase)
- APOA1 (apolipoprotein A1)
- APOA5 (apolipoprotein A5)
- LIPC (lipase C, hepatic type)
- CD36 (CD36 molecule (CD36 blood group))
- DGAT1 (diacylglycerol O-acyltransferase 1)
- MOGAT1 (monoacylglycerol O-acyltransferase 1)
- PLB1 (phospholipase B1)
- PNLIPRP1 (pancreatic lipase related protein 1)
- APOA4 (apolipoprotein A4)
- DGAT2 (diacylglycerol O-acyltransferase 2)
- APOC3 (apolipoprotein C3)
- CEL (carboxyl ester lipase)
- LIPA (lipase A, lysosomal acid type)
- APOE (apolipoprotein E)
- CPT1A (carnitine palmitoyltransferase 1A)
- LIPE (lipase E, hormone sensitive type)
- MOGAT3 (monoacylglycerol O-acyltransferase 3)
- P4HB (prolyl 4-hydroxylase subunit beta)
- LIPF (lipase F, gastric type)
- MOGAT2 (monoacylglycerol O-acyltransferase 2)
- LPL (lipoprotein lipase)
